Abl role in Robo-Slit signaling
Homo sapiens, Enrichr library BioPlanet 2019

Set type: genes taking part in a curated pathway
Resource: https://tripod.nih.gov/bioplanet/

Genes (9):
- ABL2 (ABL proto-oncogene 2, non-receptor tyrosine kinase)
- SLIT2 (slit guidance ligand 2)
- CLASP1 (cytoplasmic linker associated protein 1)
- CLASP2 (cytoplasmic linker associated protein 2)
- CAP1 (cyclase associated actin cytoskeleton regulatory protein 1)
- ABL1 (ABL proto-oncogene 1, non-receptor tyrosine kinase)
- CAP2 (cyclase associated actin cytoskeleton regulatory protein 2)
- ROBO1 (roundabout guidance receptor 1)
- GPC1 (glypican 1)
